Curated Gene Ontology annotations of one organism
Evidence codes: ISS sequence or structural similarity

Golgi apparatus (cellular component, GO:0005794)
- PRNP (Major prion protein): located in, ISS

membrane raft (cellular component, GO:0045121)
- PRNP: colocalizes with, ISS

plasma membrane (cellular component, GO:0005886)
- PRNP: located in, ISS

copper ion binding (molecular function, GO:0005507)
- PRNP: enables, ISS

Organism: Cercopithecus mona
